Organism: Homo sapiens
Source: miEAA, NPInter precursor

microRNAs (1):
hsa-mir-196a-2

microRNA set: CTD-2126E3.3
